Disease: 46,XY partial gonadal dysgenesis
Species: Homo sapiens
Database: DisGeNET, all sources
UMLS: C4510744
Class: Disease or Syndrome

Score 0.3 or more (11):
- NR5A1 (nuclear receptor subfamily 5 group A member 1)
- SRY (sex determining region Y)
- NR0B1 (nuclear receptor subfamily 0 group B member 1)
- GATA4 (GATA binding protein 4)
- MAP3K1 (mitogen-activated protein kinase kinase kinase 1)
- SOX9 (SRY-box transcription factor 9)
- VAMP7 (vesicle associated membrane protein 7)
- WT1 (WT1 transcription factor)
- ZFPM2 (zinc finger protein, FOG family member 2)
- WWOX (WW domain containing oxidoreductase)
- DMRT3 (doublesex and mab-3 related transcription factor 3)
